# RFX2 (regulatory factor X2)

Organism: Homo sapiens
Source: ChEA3 tissue library, heart
Content: genes co-expressed with the factor in samples of this tissue

Co-expressed genes (300):
RNF122, MAP3K14, BCL3, IPPK, MOB3C, TMEM255B, ETV6, NFKB1, IRF1, SBNO2, DGKD, IL1RN, PITPNM2, SUSD6, FOSL2, ITPRIP, CPQ, RALGDS, ADAMTS4, SOCS3, THBD, ARHGEF7, NPAS2, SERPINB1, KLF10,
DYRK3, DENND2B, FLCN, LMBR1L, TNFAIP1, STX4, NDEL1, NFKB2, IL15RA, STRADA, IRF7, POU6F1, RRP12, ETS2, SYVN1, ELL, NFKBIA, ZFP36, KLHL18, CEACAM19, MAP3K3, MCOLN1, NDST2, ZNF343, SECTM1,
CCDC9, URGCP, NLRC5, APOL2, ATP6V0A1, FES, KLC1, PPRC1, P2RY2, ZNF276, FBXO31, EIF2B4, POLM, CCL2, MX2, AKAP8, PTGIR, CD55, LRP5L, NDRG1, CD14, CWC25, SLC49A3, COG7, FAM219B,
CA13, IFT122, TECPR2, SUPV3L1, MPV17, RIN3, DNAH17, CCDC47, CCL8, MMP19, ADCY3, GFPT2, MBTPS1, ARHGAP9, PLEKHO2, ILKAP, CH25H, C11orf96, SIRT2, ELL2, CRACR2A, UBN1, PARP6, TMEM234, HIVEP3,
SEMA3B, CYTH1, RHBDF2, CCDC159, ANXA11, RMC1, PKP4, ACOX2, CSRNP1, IL15, SLC43A3, ICAM1, PPP6R2, C2CD2L, BECN1, INTS9, MAST3, USP36, CLCF1, RFFL, SPG7, ZNF394, ANKDD1A, BATF3, RNF149,
CASP4, RABGEF1, DLGAP4, RMDN3, DHRS12, MAP2K3, PLEKHM1P1, SPSB1, RNF130, CXCL2, GRIN2C, RPTOR, ANKS1A, MAPKAPK2, NPLOC4, KAT5, SLC8B1, RNF135, PRXL2C, MYO1G, PNPO, ARHGEF10, PPARD, WDTC1, GOSR2,
SLC37A1, SLC25A28, PILRB, CRISPLD2, CC2D1B, LSG1, TMEM176B, FOXK2, FCN1, SPTBN4, TCHP, SCML1, TEP1, TXNDC11, TRIP10, SMYD4, POLR3E, PDE4A, MLXIP, ANKRD27, ABCF2, SETD4, RELA, ZDHHC5, RIPOR1,
CBLB, MBD2, JMJD6, MYO1F, PPIL2, SDS, WDR37, ROBO3, PSAP, ABCB8, BCL7A, BABAM2, SLC25A19, TAP1, STARD8, ACADVL, TRIM63, MPP1, IL6R, SPRED2, ELMO2, CXCL10, PLAUR, ZNF76, GALNT16,
RBKS, SLC15A3, INPP1, PTPN12, HIVEP2, TXNRD2, PRDM15, LRG1, LYPD5, PITPNM1, PDE2A, UBE2F, EOGT, ACAD11, KCNIP2, CAMKK2, CLASRP, IRF9, CTSF, ASCC2, NCF2, SGMS2, COL28A1, TFIP11, UBAP1,
SERTAD1, CRACDL, SH2B3, C6orf89, FLT3LG, CXCL3, MAFK, NOS3, NUP98, EML3, MUL1, TJAP1, GSTM2, PPP1R12C, PATL1, LATS2, CNNM4, NUB1, FOSL1, TRAPPC10, APPL2, MT1A, PITPNC1, LIF, INPP5D,
TAPBP, LCAT, CSF3, DRC4, MPRIP, IL4I1, ZNF707, GCH1, PHF2, KLF4, BHLHE40, DOK3, ZFYVE21, APBA3, MARK2, FCSK, IPO13, SLC25A44, SGSM1, TNFRSF6B, UBE3C, TMEM175, RILPL1, TRIM21, ARHGAP17,
RBM19, MAP3K10, MYC, DDX51, DNAJA3, LILRB5, NTNG2, KIAA0319L, YBX3, BIRC3, ZBTB17, AFMID, OASL, DTX1, MYO18A, ARHGAP30, ME3, IFT46, RFTN1, TRIT1, OPTN, ADRB1, HCK, IL6, USE1
